Organism: Homo sapiens
Source: Harmonizome dataset GeneRIF Biological Term Annotations
Set type: biological term
Association: gene-biological term associations from literature-supported statements describing functions of genes
Measurement: association by literature curation

Genes (94):
CD48, ADRA2A, MIR144, MIR375, TGFB1, CTLA4, PPARGC1A, IGF2BP2, LGALS3, ADCY5, ADORA2B, STN1, DDIT3, FTO, AHSG, GCKR, THADA, APOC3, APOA1, HHEX, NEUROG3, VPS13C, RBP4, UCP2, KCNJ11,
GRN, ABCA1, SLC2A10, CHI3L1, PNPLA3, RUNX1, SFTPD, SESN3, PPARD, PTPN1, IL1B, INSR, LPA, IL10, RARRES2, ENTPD1, APOE, GCK, POU2F1, ADIPOQ, IL1A, NOS3, PTPN22, AQP7, ABCC8,
SLC30A8, MTOR, MC4R, CAPN10, WFS1, IRS1, HNF4A, LEP, LCAT, FGF21, TNF, LGALS1, TREH, TFRC, MEF2A, TERC, GHSR, MIR155, PON1, ENPP1, TCF7L2, GIPR, P2RX7, APOA5, CCL2,
ADIPOR1, WNT16, MGAT4A, PSMD9, CEBPB, KCNQ1, TMEM18, VEGFA, CYB5A, RNF10, BCKDHA, IDE, MFN2, NUCB2, PPARG, NDUFC2, CDKAL1, IL6, MTHFS

Gene list: t2d
